PMC9975668-ccr-22-2060 Supplementary Table S6 suppts6.xlsx-Mapping UP-queryItem
Homo sapiens, Enrichr library Rummagene signatures

Study: PMC9975668
Set type: gene sets mined from supplementary tables of open-access papers
Resource: https://rummagene.com/

Labelled up (80):
CLTA, PDCD5, RBM28, GNPAT, SLC27A2, RANBP2, NDUFB10, CLYBL, PCDH1, PHKB, ARFIP1, GLUD1, MAPT, ITGB2, GLUD2, SLC1A4, DPEP1, HSPA1A, AGK, ARGLU1, ARHGAP4, IMMT, CLEC3A, NEK7, THEM6,
SLC25A4, MRPS35, DNAJC2, SGPL1, LSP1, EPPK1, CLTB, BCKDHB, ACSS2, FLNB, GOLGA4, LUC7L2, STK10, NUP155, GRPEL1, PFDN6, CALML3, RPS29, PLIN2, NHERF1, ARMCX3, NDUFAF2, ACADM, HTATSF1, BIN1,
RPL36A, HACD3, GSTM1, RPL36AL, RTRAF, GSTM5, ALDH3A2, SMAP1, FTH1, MRPL11, ADD1, DNAJA2, EPHX2, AFG3L2, FCGRT, PPP1CC, LANCL2, TUBB1, HLA-DQB2, HMOX1, VIM, SAP130, AAK1, EIF3J, SEC61G,
KDM1A, LRP2, CAMK2D, HLA-DQB1, GPX4
